kinetochore microtubule
Drosophila melanogaster, Gene Ontology annotations

Any of the spindle microtubules that attach to the kinetochores of chromosomes by their plus ends, and maneuver the chromosomes during mitotic or meiotic chromosome segregation.

Identifier: GO:0005828
Synonyms: pole-to-kinetochore microtubule
Parent terms: is a spindle microtubule
Aspect: cellular component
Evidence codes: IBA biological aspect of ancestor; IDA direct assay; IEA electronic annotation

Genes annotated directly (14):
- DCTN1-p150 (Dynactin 1, p150 subunit): colocalizes with, IDA PMID:16107559
- Klp10A (Kinesin-like protein at 10A): located in, IDA PMID:14681690; IEA
- Klp59C (Kinesin-like protein at 59C): located in, IDA PMID:14681690; IEA
- Klp59D (Kinesin-like protein at 59D): located in, IEA
- Klp67A (Kinesin-like protein at 67A): located in, IDA PMID:15958489
- Lis-1 (Lissencephaly-1): colocalizes with, IDA PMID:16107559
- mad2 (mad2): located in, IDA PMID:15886105
- mars (mars): colocalizes with, IDA PMID:18761010
- mei-38 (meiotic 38): located in, IDA PMID:18757915
- pav (pavarotti): located in, IDA PMID:17046997
- polo (polo): located in, IDA PMID:17046997
- rod (rough deal): is active in, IBA | located in, IDA PMID:10523511; IDA PMID:11590237; IDA PMID:14711415; IDA PMID:15886105; 1 more
- Zw10 (Zeste-white 10): is active in, IBA | located in, IDA PMID:11590237; IDA PMID:22685323
- Zwilch (zwilch): located in, IDA PMID:22685323
